# brush border assembly

Organism: Sus scrofa
Source: Gene Ontology annotations
Aspect: biological process
Evidence codes: IBA biological aspect of ancestor; IEA electronic annotation

The aggregation, arrangement and bonding together of adjacent microvilli through the formation of Ca(2+)-dependent adhesion links between them, forming a brush border.

Genes annotated directly (4):
- ANKS4B (ankyrin repeat and sterile alpha motif domain containing 4B): involved in, IEA; IBA
- USH1C (USH1 protein network component harmonin): involved in, IEA
- CALML4 (calmodulin like 4): involved in, IEA
- CDHR5 (cadherin related family member 5): involved in, IEA

Identifier: GO:1904970
Synonyms: brush border formation
Parent terms: is a cellular component assembly
Child terms with annotated genes: intermicrovillar adhesion (1)
